MADS box domain binding
Bos taurus, Gene Ontology annotations

Binding to a MADS box domain, a protein domain that encodes the DNA-binding MADS domain. The MADS domain binds to DNA sequences of high similarity to the motif CC[A/T]6GG termed the CArG-box. MADS-domain proteins are generally transcription factors. The length of the MADS-box is in the range of 168 to 180 base pairs.

Identifier: GO:0097162
Parent terms: is a protein domain specific binding
Aspect: molecular function
Evidence codes: IEA electronic annotation

Genes annotated directly (1):
- NKX3-1 (NK3 homeobox 1): enables, IEA
